Organism: Mus musculus
Source: miEAA, miRTarBase mature

microRNAs (8):
mmu-miR-3090-3p, mmu-miR-7b-5p, mmu-miR-7a-5p, mmu-miR-1927, mmu-miR-1933-3p, mmu-miR-1892, mmu-miR-5120, mmu-miR-3473c

microRNA set: Ddx27
